Gene list: GOBP_CGAS_STING_SIGNALING_PATHWAY
Species: Homo sapiens
Database: MSigDB 2026.2.Hs, GO biological process
Description: cGAS/STING signaling pathway
Exact source: GO:0140896

Members (42):
- AARS2 (alanyl-tRNA synthetase 2, mitochondrial)
- AKT1 (AKT serine/threonine kinase 1)
- AURKB (aurora kinase B)
- BANF1 (barrier to autointegration nuclear assembly factor 1)
- BTK (Bruton tyrosine kinase)
- CGAS (cyclic GMP-AMP synthase)
- DDX41 (DEAD-box helicase 41)
- EGFR (epidermal growth factor receptor)
- ENPP3 (ectonucleotide pyrophosphatase/phosphodiesterase 3)
- HERC5 (HECT and RLD domain containing E3 ubiquitin protein ligase 5)
- HERC6 (HECT and RLD domain containing E3 ubiquitin protein ligase family member 6)
- IRF3 (interferon regulatory factor 3)
- IRGM (immunity related GTPase M)
- KAT2A (lysine acetyltransferase 2A)
- LYPLAL1 (lysophospholipase like 1)
- MAP3K7 (mitogen-activated protein kinase kinase kinase 7)
- MARCHF5 (membrane associated ring-CH-type finger 5)
- MIR4691 (microRNA 4691)
- MUL1 (mitochondrial E3 ubiquitin protein ligase 1)
- MYO1F (myosin IF)
- PARP1 (poly(ADP-ribose) polymerase 1)
- PCBP2 (poly(rC) binding protein 2)
- PELI2 (pellino E3 ubiquitin protein ligase family member 2)
- PIKFYVE (phosphoinositide kinase, FYVE-type zinc finger containing)
- PPP6C (protein phosphatase 6 catalytic subunit)
- PRKDC (protein kinase, DNA-activated, catalytic subunit)
- PRMT5 (protein arginine methyltransferase 5)
- RELA (RELA proto-oncogene, NF-kB subunit)
- RNF39 (ring finger protein 39)
- SLC19A1 (solute carrier family 19 member 1)
- SMPDL3A (sphingomyelin phosphodiesterase acid like 3A)
- SPSB3 (splA/ryanodine receptor domain and SOCS box containing 3)
- STING1 (stimulator of interferon response cGAMP interactor 1)
- SYK (spleen associated tyrosine kinase)
- TAB1 (TGF-beta activated kinase 1 (MAP3K7) binding protein 1)
- TBK1 (TANK binding kinase 1)
- TREX1 (three prime repair exonuclease 1)
- TRIM10 (tripartite motif containing 10)
- TRIM69 (tripartite motif containing 69)
- USP18 (ubiquitin specific peptidase 18)
- ZDHHC18 (zDHHC palmitoyltransferase 18)
- ZDHHC9 (zDHHC palmitoyltransferase 9)
